# spongiotrophoblast layer developmental growth

Organism: Rattus norvegicus
Source: Gene Ontology annotations
Aspect: biological process
Evidence codes: ISO sequence orthology

The increase in size or mass of the spongiotrophoblast layer of the placenta where the increase in size or mass contributes to the progression of that layer over time from its formation to its mature state.

Genes annotated directly (1):
- Plac1 (placenta associated 1): acts upstream of or within, ISO

Further genes annotated to more specific terms (1):
Igf2

Identifier: GO:0090214
Parent terms: is a developmental growth; part of spongiotrophoblast layer development
Child terms with annotated genes: spongiotrophoblast cell proliferation (1)
